Vibrio campbellii HY01: curated Gene Ontology annotations
Source: UniProt-GOA
Evidence codes: ISS sequence or structural similarity

magnesium ion binding (molecular function, GO:0000287)
- A1Q_3065 (D-galactonate dehydratase family member A1Q3065): enables, ISS
